# hsa-miR-1280

Organism: Homo sapiens
Source: Harmonizome dataset TargetScan Predicted Nonconserved microRNA Targets
Set type: microRNA
Association: target gene-microRNA associations predicted using nonconserved miRNA seed sequences
Measurement: association by computational motif search

Genes (495):
SULF1, SH3RF2, CBARP, TACO1, SPMIP7, C10orf95, EP300, GDF6, MMP17, CMKLR1, MYORG, ASB1, GCK, CHRM1, ZBTB46, NUTM2D, RNLS, JAG2, ZHX2, AJAP1, ZNF544, KLF2, AK4, AGK, DTX1,
NOC2L, NUTM2G, ZFHX2, ZNF646, MGAM, GIT1, TMUB1, CWC25, TRDN, CLEC10A, KCTD15, PDE8A, ACRBP, NPY2R, FKBP10, RASIP1, RALBP1, PRPSAP2, GALNT17, MVK, AQP6, PNMA5, PODXL, RAB17, PIP4K2B,
IER3, DTHD1, DUS4L, NUTF2, LMF1, LPAR5, RTEL1, FBXL19, DTNB, MEGF10, ZNF503, PNMA8B, GPR68, LHX5, TRIM7, RPS6KA2, SLC6A3, NRXN2, RHBDD2, FNBP1, TSPAN17, ULK2, COL4A4, AEBP2, RBM38,
ING5, TTYH2, PXMP4, KIRREL3, RALGAPB, UBFD1, HDAC4, RAB1B, MAP3K12, RBFOX3, TNK2, CAMKV, ARHGEF18, RAB3D, CLPTM1, ACACB, CDK19, FGFR3, B4GALNT4, SPRED2, LRIG1, EIF3A, PACSIN1, ITPK1, NUB1,
CBX6, CCDC71, NDUFB4, HIC2, RGS6, C2CD4C, ASRGL1, KLK2, NCAPG2, CARD14, ZNF407, PARM1, TARDBP, DISC1, FBLN1, UGGT1, PARG, IFI44L, DUSP16, GJB4, PABPN1, FNIP1, HCAR2, STAU1, PALD1,
SLC30A5, HCAR3, NEDD1, CACTIN, CHCT1, TAF1L, ITPRIP, CLDN2, ZNF577, UBTF, PPM1F, GREB1, SEMA3A, BCLAF3, KCTD21, SEC14L2, RGS22, ZDHHC22, MTSS1, SRR, EIF2B3, CD9, BCL2L2-PABPN1, PMM1, CHMP1A,
INHBB, CD93, SEC61A1, GIPC1, TMEM106A, DNAJC11, KRT33B, SLC37A4, ZNF569, FERRY3, SPRY2, KCNJ2, LOC200726, CFAP126, FTCD, RNF122, L3MBTL1, TUBAL3, CR1, RASSF8, C11orf21, STX2, NDN, CSNK2B, SLC33A1,
COPA, RNFT2, LOC286238, FLT3, LHFPL6, ADHFE1, ZNF257, CNPY4, HIPK2, TAF1, CSRNP2, SLC25A42, C9orf40, DBI, ZNF597, KIF1B, DHX29, HPDL, CAP1, IL17RE, TIMM13, GAB2, TMEM132B, GOLGA8A, ZBTB6,
EPB41L1, ASS1, ADAMTS1, RIPK4, SLC16A2, LGMN, SLC11A2, ARPC3, CPEB1, ADPRH, CPA6, LEPR, ZNF710, HECTD1, SEMA7A, GPIHBP1, VPS9D1, HHIPL1, TMX3, POMK, DLG2, MMP14, UNC119, KDM3B, XKR5,
AK2, TCAF1, FEZ2, FRAS1, ARPP21, STRIP2, CPNE7, MRPL19, MDC1, HAUS2, GPRASP3, MIOX, GOLGA8B, IP6K2, SSR3, CLIC1, UBD, ACKR2, FAM120C, BTNL9, ARL11, FAM222B, NELFA, UBIAD1, MAP3K20,
IL24, AHRR, POLA2, WNT5A, PPP1R8, POU5F2, PEX11A, CTNNB1, MIS18A, TRAFD1, C7orf25, DLGAP1, RSU1, ZNF229, SPTA1, LPIN3, PLEKHF1, GPKOW, MYCL, SIM2, MAGEB4, PIGM, TIPARP, CLRN1, NXNL2,
NOL4L, NSL1, WNT10B, TCF19, OGFOD3, PHYKPL, DCLRE1B, CREB3, PYM1, TET2, DBNDD2, TP53, ACKR5, TMEM121, DNMT3A, NHLRC2, MAPDA, ARHGAP24, SP1, SRSF10, MYOD1, ZNF333, HIVEP2, BTBD18, MAP3K5,
PRRT4, BDH2, MRAS, TFAP2E, CD8A, WSCD1, VAMP1, PTPRK, MECP2, CIMAP2, AUNIP, UBTD2, WDR17, CNOT12, PTPN18, NCR1, ZPLD1, OR2W5, CD2BP2, DSCAM, SMO, MCEMP1, GPR55, VPS4A, CMTM6,
WIPF1, TMEM212, CNKSR1, WHR1, ITM2C, DAXX, ACO1, GTF2IRD2B, SET, MBNL3, DNAJB13, TIMM17A, SLA2, DDB1, CYTIP, BCKDK, PDCD4, ASPRV1, ACER2, GTF2IRD2, ZNF829, LAMC2, ZNF384, HEXIM2, POGZ,
ISLR2, SAMD12, PRDX1, TDRD9, WDR91, CFAP161, ZNF575, CTSO, DNAJC3, CCDC117, SPATA31F1, ISOC2, ERAS, CNKSR2, C20orf96, PTPRU, MTNR1B, DPT, CHRNA7, TAF15, MFRP, FGD5, RPA2, HES5, C1QTNF5,
MAGOH, ZKSCAN7, MED22, DRC9, C14orf93, TNRC18, CBX8, MYBPH, WIPI2, PABIR2, MBTD1, PPP1R13L, DNAAF10, CEP162, UBE2G2, HDDC3, TAPT1, TCEAL9, PLCXD2, SLC6A20, ZNF350, IBTK, GCSAM, C3orf52, WNK1,
CDC25A, SLC13A5, GPNMB, OLFM4, OTUD6A, LIMK2, TLCD2, ZFYVE9, POLR3GL, GABRP, DYRK1A, PLIN4, GJA5, SORT1, UNC13C, ARSI, SPAG17, TMEM44, ESYT2, ADAMTSL1, SPEN, CTAGE1, ANKRD34A, SNX33, CYP4X1,
BOD1, UNC13D, C10orf90, TAP2, PGAP3, NBR1, EXOC4, CNIH3, SUMO3, ITPRIPL2, RNASE9, IPPK, NUDT4, CAPN7, CYP4F8, ZNF615, TFDP2, MSH5, FAM169BP, KIF21A, SUCO, SKAP2, IL11, MYRIP, MLLT1,
SRSF5, GSG1, MUC22, HOXD13, LHFPL1, RASGRF2, GDI1, IRF8, PABPC4L, TMSB4XP8, SPCS3, PLEKHF2, MED13L, ATP13A3, CYP1B1, DDHD1, PTGER3, EMC1, NUMA1, ADAMTS16, IL31, CCDC93, LONRF2, GPBP1L1, CYB561D1,
SLC9B2, RAB9A, IQGAP2, MAP4, BLZF1, ZWINT, DPAGT1, TRMT61A, TNRC6C, ZNF500, HOXD1, PINK1, UBA52, SOX8, RNF139, PDE1A, NSUN2, ZBTB9, L3MBTL4, MSRA

Link: http://www.targetscan.org/cgi-bin/targetscan/vert_70/targetscan.cgi?mirg=hsa-miR-1280
